GO term: cuticular plate
Species: Sus scrofa
Database: Gene Ontology annotations
Description: A dense network of actin filaments found beneath the apical cell surface of hair cells, and into which stereocilia are inserted.
Identifier: GO:0032437
Parent terms: is a cellular anatomical structure; part of cortical actin cytoskeleton
Aspect: cellular component
Evidence codes: IBA biological aspect of ancestor; IEA electronic annotation

Genes annotated directly (3):
- FCHSD1 (FCH and double SH3 domains 1): colocalizes with, IEA
- KNCN (kinocilin): is active in, IBA
- SNX9 (sorting nexin 9): colocalizes with, IEA

Genes annotated directly: located in, IEA (5):
- CIB2 (calcium and integrin binding family member 2)
- SPTA1 (spectrin alpha, erythrocytic 1)
- SPTAN1 (spectrin alpha, non-erythrocytic 1)
- SPTBN1 (spectrin beta, non-erythrocytic 1)
- TMC2 (transmembrane channel like 2)
